Disease: syringomyelia
Species: Rattus norvegicus
Database: Rat Genome Database disease ontology annotations
Description: Longitudinal cavities in the spinal cord, most often in the cervical region, which may extend for multiple spinal levels. The cavities are lined by dense, gliogenous tissue and may be associated with SPINAL CORD NEOPLASMS; spinal cord traumatic injuries; and vascular malformations. Syringomyelia is marked clinically by pain and PARESTHESIA, muscular atrophy of the hands, and analgesia with thermoanesthesia of the hands and arms, but with the tactile sense preserved (sensory dissociation). Lower extremity spasticity and incontinence may also develop. (From Adams et al., Principles of Neurology, 6th ed, p1269)
Identifier: DOID:327
Synonyms: Hydrosyringomyelia; hydrosyringomyelias; Morvan's Disease; Morvan's Diseases; Morvan Disease; Morvan Diseases
Parent terms: is a spinal cord disease
Child terms with annotated genes: Currarino syndrome (2)
Evidence codes: ISO sequence orthology

Genes annotated directly (13):
- Mymk (myomaker, myoblast fusion factor): ISO from ClinVar PMID:25741868
- Huwe1 (HECT, UBA and WWE domain containing E3 ubiquitin protein ligase 1): ISO from ClinVar
- Retreg1 (reticulophagy regulator 1): ISO from ClinVar PMID:19838196
- Foxp1 (forkhead box P1): ISO from ClinVar PMID:28492532
- Scn9a (sodium voltage-gated channel alpha subunit 9): ISO from ClinVar PMID:14985375
- Dync1h1 (dynein cytoplasmic 1 heavy chain 1): ISO from ClinVar PMID:25741868
- Fars2 (phenylalanyl-tRNA synthetase 2, mitochondrial): ISO from ClinVar PMID:25741868
- Pqbp1 (polyglutamine binding protein 1): ISO from ClinVar PMID:25741868
- Sin3a (SIN3 transcription regulator family member A): ISO from ClinVar PMID:25741868
- Asxl3 (ASXL transcriptional regulator 3): ISO from ClinVar
- Tgfbr1 (transforming growth factor, beta receptor 1): ISO from ClinVar
- Scn2a (sodium voltage-gated channel alpha subunit 2): ISO from ClinVar PMID:25741868
- Chd4 (chromodomain helicase DNA binding protein 4): ISO from ClinVar PMID:25741868

Further genes annotated to more specific terms (2):
Mnx1, Pcsk5
